GO term: phospholipid biosynthetic process
Species: Escherichia coli K-12
Database: Gene Ontology annotations
Description: The chemical reactions and pathways resulting in the formation of a phospholipid, a lipid containing phosphoric acid as a mono- or diester.
Identifier: GO:0008654
Synonyms: phospholipid anabolism; phospholipid biosynthesis; phospholipid formation; phospholipid synthesis
Parent terms: is a phospholipid metabolic process; is a lipid biosynthetic process; is a organophosphate biosynthetic process
Child terms with annotated genes: isopentenyl diphosphate biosynthetic process (7); lipid A biosynthetic process (21); geranyl diphosphate biosynthetic process (1); Kdo2-lipid A biosynthetic process (4); 4-amino-4-deoxy-alpha-L-arabinopyranosyl undecaprenyl phosphate biosynthetic process (2); trans, trans-farnesyl diphosphate biosynthetic process (1); glycerophospholipid biosynthetic process (15); dimethylallyl diphosphate biosynthetic process (2)
Aspect: biological process
Evidence codes: IBA biological aspect of ancestor; IEA electronic annotation; IGI genetic interaction; IMP mutant phenotype

Genes annotated directly (5):
- aas (fused 2-acylglycerophospho-ethanolamine acyltransferase/acyl-acyl carrier protein synthetase): acts upstream of or within, IGI with fadD PMID:1649829 | involved in, IEA
- fadD (long-chain-fatty-acid--CoA ligase): acts upstream of or within, IMP PMID:1649829
- plsB (glycerol-3-phosphate 1-O-acyltransferase): acts upstream of or within, IMP PMID:3294813 | involved in, IEA; IBA
- plsX (putative phosphate acyltransferase): involved in, IGI with plsB PMID:6094487
- pssA (phosphatidylserine synthase): acts upstream of or within, IMP PMID:179992

Genes annotated directly: involved in, IEA (13):
- cdh (CDP-diacylglycerol diphosphatase)
- yegS (lipid kinase YegS)
- clsB (cardiolipin synthase B)
- ispA (geranyl diphosphate/farnesyl diphosphate synthase)
- dgkA (diacylglycerol kinase)
- pgsA (CDP-diacylglycerol--glycerol-3-phosphate 3-phosphatidyltransferase)
- clsC (cardiolipin synthase C)
- psd (phosphatidylserine decarboxylase proenzyme)
- plsC (1-acylglycerol-3-phosphate O-acyltransferase PlsC)
- clsA (cardiolipin synthase A)
- plsY (putative glycerol-3-phosphate acyltransferase)
- ynjF (CDP-alcohol phosphatidyltransferase domain-containing protein YnjF)
- ynbA (CDP-alcohol phosphatidyltransferase domain-containing protein YnbA)

Further genes annotated to more specific terms (36):
- acpP (acyl carrier protein)
- arnC (undecaprenyl-phosphate 4-deoxy-4-formamido-L-arabinose transferase)
- arnD (putative 4-deoxy-4-formamido-L-arabinose-phosphoundecaprenol deformylase ArnD)
- arnE (undecaprenyl-phosphate-alpha-L-Ara4N flippase - ArnE subunit)
- arnF (undecaprenyl-phosphate-alpha-L-Ara4N flippase - ArnF subunit)
- arnT (lipid IVA 4-amino-4-deoxy-L-arabinosyltransferase)
- cdsA (CDP-diglyceride synthetase)
- dxr (1-deoxy-D-xylulose 5-phosphate reductoisomerase)
- dxs (1-deoxy-D-xylulose-5-phosphate synthase)
- eptB (phosphoethanolamine transferase EptB)
- fabZ (3-hydroxy-acyl-)
- glmU (fused N-acetylglucosamine-1-phosphate uridyltransferase and glucosamine-1-phosphate acetyltransferase)
- gnsA (putative phosphatidylethanolamine synthesis regulator GnsA)
- gpsA (glycerol-3-phosphate dehydrogenase)
- idi (isopentenyl-diphosphate Delta-isomerase)
- ispD (2-C-methyl-D-erythritol 4-phosphate cytidylyltransferase)
- ispE (4-(cytidine 5'-diphospho)-2-C-methyl-D-erythritol kinase)
- ispF (2-C-methyl-D-erythritol 2,4-cyclodiphosphate synthase)
- ispG ((E)-4-hydroxy-3-methylbut-2-enyl-diphosphate synthase (flavodoxin))
- ispH (4-hydroxy-3-methylbut-2-enyl diphosphate reductase)
- lpxA (acyl-)
- lpxB (lipid A disaccharide synthase)
- lpxC (UDP-3-O-acyl-N-acetylglucosamine deacetylase)
- lpxD (UDP-3-O-(3-hydroxymyristoyl)glucosamine N-acyltransferase)
- lpxH (UDP-2,3-diacylglucosamine diphosphatase)
- lpxK (tetraacyldisaccharide 4'-kinase)
- lpxL (lauroyl acyltransferase)
- lpxM (Lipid A biosynthesis myristoyltransferase)
- lpxP (palmitoleoyl acyltransferase)
- lpxT (lipid A-core phosphotransferase)
- pagP (Lipid A palmitoyltransferase)
- pgpA (phosphatidylglycerophosphatase A)
- pgpB (phosphatidylglycerophosphatase B)
- pgpC (phosphatidylglycerophosphatase C)
- waaA (KDO transferase)
- yaeI (phosphodiesterase YaeI)
